# abnormal brain pia mater morphology

Organism: Mus musculus
Source: Mouse Genome Informatics, Mammalian Phenotype annotations of single-gene genotypes

any structural anomaly of the fibrous membrane forming the innermost of the three coverings that surrounds the brain within the cranial cavity that is firmly attached to the glial capsule

Genes whose perturbation gives this phenotype (3):
- Col4a1 (collagen, type IV, alpha 1): Col4a1<deltaex40>/Col4a1<+> PMID:21625620
- Fkrp (fukutin related protein): Fkrp<tm1Scbr>/? PMID:26306834
- Pomgnt1 (protein O-linked mannose beta 1,2-N-acetylglucosaminyltransferase): Pomgnt1<tm1.1Cfg>/Pomgnt1<tm1.1Cfg> PMID:26306834

Identifier: MP:0009026
Parent terms: is a abnormal brain meninges morphology
